lateral line nerve glial cell migration
Danio rerio, ZFIN single-gene phenotypes, by affected structure or process

The movement of a glial cell along the axons in a lateral line nerve.

Identifier: GO:0048896
Synonyms: glial cell migration in lateral line nerve
Parent terms: is a glial cell migration; part of lateral line nerve development
Aspect: biological process

Genes whose perturbation gives this phenotype (1):
- nrg1 (neuregulin 1): (decreased process quality) nrg1<z26/z26>; zf15Tg ZDB-PUB-111019-16; (decreased process quality) nrg1<z26/z26> ZDB-PUB-111019-16
